Cell type: Interstitial Cell (Cortical), Kidney
Species: Mus musculus
Database: CellMarker 2.0
Papers: Representation and relative abundance of cell-type selective markers in whole-kidney RNA-Seq data. Kidney international 2019 (PMID 30826016)
Tissue: Kidney
Condition: normal

Marker genes (3):
- Nt5e (5' nucleotidase, ecto): experiment (PMID 30826016)
- Epo (erythropoietin): experiment (PMID 30826016)
- Foxd1 (forkhead box D1): experiment (PMID 30826016)
